Organism: Homo sapiens
Source: Enrichr library Rummagene signatures
Set type: gene sets mined from supplementary tables of open-access papers
Resource: https://rummagene.com/

Labelled down (126):
TMEM131, ACOT2, BORCS7, ADGRL3, PTGER3, RAP1B, HSPB7, ZNF423, CYP46A1, DNAJB4, CTRC, RORA, APOBEC3B, SEPTIN11, ANO7, ATG12, RNF24, UBP1, PHF10, SPHK1, FOXJ2, MTMR7, FOXO3, TSPYL2, CCM2,
APOBEC3G, EDEM3, BPNT2, EN2, APOBEC3F, SLC38A2, TBX18, HSPE1, PRKAR1A, CFAP300, GPR161, SAMD8, ZCCHC12, DCBLD2, WDR20, PFKM, H2AZ2, LUZP1, SYPL2, CHST2, CCDC80, GABBR1, WNT2B, POFUT2, AQP11,
RAP1BL, TCFL5, POMC, APOBEC3D, RUSC2, BCCIP, TOLLIP, CATSPERE, TNRC6C, MAGI3, RBPJ, KCTD20, RCSD1, ACOT1, ZNF703, HNRNPA1, KLF13, ATP6V1C1, DNAJC27, TIMP1, POLR1H, AKT3, ARHGAP24, STX4, MERTK,
INPP4A, PHC1, CDC42SE1, APOBEC3H, CHSY1, CD99L2, ADAM17, CDON, MAP3K20, COPS8, MAPKAPK2, ADTRP, HNRNPA1L2, DCPH1, SYNE1, UNC5B, UNC45A, NTRK1, SHOX2, TIPE3, SAR1A, FURIN, QTMAN, TOB2, ATP2B1,
HHIP, KLHL42, FN1, CMTM3, ZDHHC1, CGGBP1, FOXS1, HNRNPA1L3, ANTXR1, ZCCHC18, IL15RA, SHC1, TBC1D16, HAPLN4, LGMN, ST3GAL3, B4GALT5, KCMF1, GPRC5C, RAP2C, ISLR2, HAUS8, DIAPH2, LIN37, EDA2R,
ENTPD3

Gene set: PMC3307061-onc2011301x21.xls-gene sets-Lim Luminal Progenitor Vs Stromal Down
Study: PMC3307061
